Phenotype: abnormal muscle precursor cell migration
Species: Mus musculus
Database: Mouse Genome Informatics, Mammalian Phenotype annotations of single-gene genotypes
Description: defects in the movement of cells that will develop into muscle cells out of the somites and/or to the appropriate location in the body
Identifier: MP:0003090
Synonyms: abnormal myogenic progenitor cell migration
Parent terms: is a abnormal cell migration; is a abnormal muscle precursor cell physiology
Child terms with annotated genes: abnormal myoblast migration (3)

Genes whose perturbation gives this phenotype (7):
- Cxcr4 (C-X-C motif chemokine receptor 4): Cxcr4<tm1Qma>/Cxcr4<tm1Qma> PMID:16166380
- Gab1 (growth factor receptor bound protein 2-associated protein 1): Gab1<tm1Wbm>/Gab1<tm1Wbm> PMID:10995442; Gab1<tm1Wbm>/Gab1<tm1Wbm> PMID:16166380
- Lbx1 (ladybird homeobox 1): Lbx1<tm1Gld>/Lbx1<tm1Gld> PMID:10603357; Lbx1<tm1Thbr>/Lbx1<tm1Thbr> PMID:10508520
- Met (met proto-oncogene, receptor tyrosine kinase): Met<tm1Cbm>/Met<tm1Cbm> PMID:7651534; Met<tm1Cbm>/Met<tm1Cbm> PMID:12388344
- Myf5 (myogenic factor 5): Myf5<tm1Pas>/Myf5<tm1Pas> PMID:15386014; Myf5<tm1Tajb>/Myf5<tm1Tajb> PMID:15386014; Myf5<tm2Tajb>/Myf5<tm2Tajb> PMID:15386014
- Pax3 (paired box 3): Pax3<Sp-2H>/Pax3<Sp-2H> PMID:8631247; Pax3<Sp>/Pax3<Sp> PMID:8631247; Pax3<tm1Buck>/Pax3<tm1Buck> PMID:21512107; 2 more
- Six1 (sine oculis-related homeobox 1): Six1<tm1Rsd>/Six1<tm1Rsd> PMID:14628042

Further genes annotated to more specific terms (2):
- Il6 (interleukin 6)
- Tmem182 (transmembrane protein 182)
